Organism: Mus musculus
Source: Rat Genome Database disease ontology annotations
Evidence codes: IAGP association of genotype and phenotype; ISO sequence orthology

Genes annotated directly (1):
- Amacr: IAGP from MouseDO; ISO from CTD; ISO from OMIM; 1 more

Disease: alpha-methylacyl-CoA racemase deficiency
A peroxisomal disease that is characterized by retinitis pigmentosa resulting in progressive visual failure, learning difficulties, a peripheral neuropathy, and hypogonadism and that has material basis in homozygous mutation in the AMACR gene on chromosome 5p13.2-q11.1.
Identifier: DOID:0060602
Synonyms: AMACRD; AMACR Deficiency
Parent terms: is a lipid metabolism disorder; is a nervous system disease; is a peroxisomal disease
